Disease: Urofacial Syndrome 2
Species: Rattus norvegicus
Database: Rat Genome Database disease ontology annotations
Identifier: DOID:9000436
Synonyms: LRIG2-RELATED CONDITION; UFS2
Parent terms: is a urofacial syndrome
Evidence codes: ISO sequence orthology

Genes annotated directly (1):
- Lrig2 (leucine-rich repeats and immunoglobulin-like domains 2): ISO from OMIM; ISO from ClinVar PMID:25741868
